Cell type: Cancer stem cell, Blood, Breast Cancer
Species: Homo sapiens
Database: CellMarker 2.0
Papers: A novel Gemini vitamin D analog represses the expression of a stem cell marker CD44 in breast cancer. Molecular pharmacology 2010 (PMID 21115634) | User-defined protein marker assay development for characterization of circulating tumor cells using the CellSearch system. Cytometry. Part A : the journal of the International Society for Analytical Cytology 2012 (PMID 22899576)
Tissue: Blood
Condition: Breast Cancer

Marker genes (1):
- CD44 (CD44 molecule (IN blood group)): experiment (PMID 21115634, 22899576)
